# ZNF280D human tf ARCHS4 coexpression

Organism: Homo sapiens
Source: Enrichr library ARCHS4 TFs Coexp
Set type: genes whose expression correlates most with the named gene across public RNA-seq samples
Resource: http://amp.pharm.mssm.edu/archs4

Genes (299):
HTN3, PKD1L2, ZMAT1, APOL4, AL023806.1, TRAPPC3L, SLC14A2, RGSL1, RP11-536C10.3, RP5-1063M23.3, SSTR2, MAGI2, MCF2L2, CD164, CACNB4, BLOC1S6, PARP15, PCDHA4, CTD-2311M21.2, DNM1P51, RP11-10O17.1, ZNF37BP, RP11-47I22.4, WDPCP, DNAJC10,
MYORG, GOLGA2P5, RP11-526A4.1, TMEM182, EPB41L4A, SRD5A1, SULT1C5P, KCNB1, C4BPB, ATXN3, INTU, C2orf92, GLIPR1L2, NXNL2, RP11-646I6.3, ZNF471, ZNF470, C12orf60, PPIP5K2, REV3L, CSTPP1, OLA1P3, C12orf76, RP11-386I23.1, MDM4,
NRIP1, BMS1P17, GNRHR2, MAB21L3, KCNV1, CA5B, TCEANC2, FSIP2, CTC-281F24.3, SHC4, SLFN12L, BAZ2B, TMC2, EFHC1, ROCK1P1, ANKRD36BP2, ZNF519, RP11-74M13.4, KIF6, TCAM1P, NFX1, CDKL5, CA5A, SLC22A25, NUGGC,
HLA-DQA1, RP11-159F24.2, CECR7, ABCC9, CNTNAP3B, SPEF2, RP11-308D16.2, ZNF667, GPR137C, LHFPL5, FBXL2, FBXO15, FAM47E, ASB3, MPV17L, TMEM192, CTD-2554C21.2, CCDC90B, ANKRD20A19P, AC008072.1, HTRA4, NEDD4, CCDC144BP, RSPRY1, WFDC1,
ZNF26, ASTN2, OR11A1, ERVW-1, RP11-484L7.2, DPY19L2P2, ZBTB8B, AP002962.1, SULT1B1, ZNF445, MYLK3, CCDC30, ZNF480, ASB4, LCLAT1, ODF2L, ANKRD36C, HYKK, TMEM212, CCDC148, GTF2IRD2, PRDM7, AKAP9, TEX35, GSTO2,
UGGT2, RP11-169L17.3, ZSCAN30, PGBD2, RP11-9J18.1, UTS2B, RP11-226E21.4, GTF2IP7, SLC9A4, HOOK3, TCTN1, LDHAL6CP, STK33, ABCA9, KCNJ5, GADL1, ANKRD20A3P, TTC34, INO80C, GOLGA2P11, PPARA, RP11-307A17.2, SHISA9, ZNF814, TPTE2P2,
ARHGAP28, CCDC144A, KPNA5, KCNE4, CYB5R5, N4BP2L2, ASPA, HLA-L, HELB, ANKLE1, NAV3, FCRL5, MGAT4C, FAM241A, ZNF333, RP11-574M7.1, MORC4, SPATA6L, POTEC, CYSLTR1, ACKR2, RP11-749H20.3, TTC7B, DDHD1, ZNF780A,
EFCAB3, RP11-153M7.3, LINC02898, FGGY, CYB5R4, PRDM5, RAD51D, CCDC122, LZTFL1, RDH16, TBC1D32, AP4S1, HNRNPA1P54, ZNF562, FAM221A, AGO3, ARID1B, ORC4, ZDHHC15, TRIM73, CMSS1, C2orf81, STK3, GALR1, TIGD1,
FOXL2NB, PUS7L, MTRFR, SFT2D2, TMEM45A, EPPIN, ATP10B, DYNAP, CCDC171, XAF1, SCART1, TOGARAM2, C4orf36, ALG11, CHST12, CYP46A1, FGF13, AC024560.3, EFCAB12, RP5-1000K24.2, SMAD2, AKR1B15, RP11-455G16.1, ACOT11, RP11-124L9.2,
RASEF, KLRD1, ZNF891, ZC3H11D, TEX9, KIAA1328, FAM228B, RPS6KA5, WTIP, PPIAL4G, WHAMMP3, UNC80, CYP3A5, MBD5, CFAP69, CAPS2, TCAF2, ZNF670-ZNF695, ARL17A, ALPK1, FRK, SPTLC3, CSPG4P12, OPRM1, EFCAB5,
ATP9B, SLC35E3, HTN1, RPS4XP5, EFCAB6, REXO1L1P, POU5F2, PLEKHA5, SHPRH, KLF8, HSD17B2, SZT2, ZNF506, TPH2, IQCF3, MIPOL1, FTO, VPS13B, GYG2P1, NOPCHAP1, RPAP2, KIR3DX1, CFAP54, KYNU, CFLAR,
NPAP1, DMAC2L, DNAH14, GK5, TMEM106B, KIAA2012, CCDC169, IGFL4, TMEM236, RP11-453N18.1, PEAK1, CLN5, B4GALNT2, ZNF774, PCSK5, ADAMTSL3, RGPD5, DELEC1, CCDC125, PATE4, ZNF37A, ANKEF1, FOXD4L5, XRCC2
